Organism: Pseudomonas putida KT2440
Source: iModulonDB, dataset precise321
Method: independent component analysis of an RNA expression compendium
Expression variance explained: 1.68%

Member genes:
- PP_0273: conserved protein of unknown function [Function unknown]
- oprG (PP_0504): Outer membrane protein OprG [Cell wall/membrane/envelope biogenesis]
- PP_1149: putative protein of unknown function
- yegQ (PP_2206): putative peptidase [Post-translational modification, protein turnover, and chaperones]
- PP_2310: Methyl-accepting chemotaxis transducer [Cell motility]
- PP_2648: Universal stress protein family [Signal transduction mechanisms]
- fnrC (PP_3287): transcriptional regulator with 4Fe-4S cluster; Crp/Fnr family [Transcription]
- PP_5598: conserved protein of unknown function
- PP_4103: Low-affinity inorganic phosphate transporter [Inorganic ion transport and metabolism]
- ccoN-I (PP_4250): cytochrome c oxidase subunit I, cbb3-type [Energy production and conversion]
- ccoO-I (PP_4251): cytochrome c oxidase subunit, cbb3-type [Energy production and conversion]
- ccoQ-I (PP_4252): cytochrome c oxidase subunit, cbb3-type [Post-translational modification, protein turnover, and chaperones]
- hemN (PP_4264): oxygen-independent coproporphyrinogen III dehydrogenase [Coenzyme transport and metabolism]
- yhiI (PP_5206): putative translation-related protein [Cell wall/membrane/envelope biogenesis]
- PP_5389: conserved hypothetical protein [Post-translational modification, protein turnover, and chaperones]
- PP_5390: conserved hypothetical protein [Function unknown]
- PP_5391: conserved hypothetical protein
- PP_5392: conserved hypothetical protein containing WD40/YVTN repeat domain [Energy production and conversion]

iModulon: FnrA-2 iModulon
Regulator: FnrA
Function: potentially iron metabolism
Category: Energy generation
Overlap with the known regulon: precision 17%, recall 27%
